antigen processing and presentation of endogenous peptide antigen via MHC class Ib via ER pathway, TAP-dependent (GO:0002489)
Mus musculus, miEAA, GO Annotations indirect mature

microRNAs (8):
- mmu-miR-148a-3p
- mmu-miR-148b-3p
- mmu-miR-152-3p
- mmu-miR-1960
- mmu-miR-3473d
- mmu-miR-378a-3p
- mmu-miR-509-5p
- mmu-miR-674-5p
